Organism: Homo sapiens
Source: MSigDB 2026.2.Hs, GO biological process

Members (19):
ACVR1B, ACVR1C, CER1, CFC1, CFC1B, CITED2, CRIPTO, CRIPTO3, DACT2, DAND5, FOXH1, NCLN, NODAL, NOG, NOMO1, NOMO3, SHH, SMAD2, SMAD3

Gene list: GOBP_NODAL_SIGNALING_PATHWAY
nodal signaling pathway
Exact source: GO:0038092
